GO term: primary piRNA processing
Species: Macaca mulatta
Database: Gene Ontology annotations
Description: The process involved in converting precursor piRNAs into non-overlapping, contiguous primary piRNAs (approximately 24-30-nt piRNAs with a preference for a 5' uridine (U) via the endonucleolytic activity of cytosolic PIWI. This may include pre-piRNA maturation of 3' ends by trimming and 2'-O-methylation.
Identifier: GO:0140990
Parent terms: is a piRNA processing
Aspect: biological process
Evidence codes: IEA electronic annotation

Genes annotated directly (1):
- PIWIL1 (piwi like RNA-mediated gene silencing 1): involved in, IEA
